# Erythroid progenitor cell, Liver

Organism: Homo sapiens
Source: CellMarker 2.0
Tissue: Liver
Condition: normal

Marker genes (1):
- TFRC (transferrin receptor): experiment (PMID 32690901)

Cell Ontology: CL:0000038
Papers: Comparative analysis of cell lineage differentiation during hepatogenesis in humans and mice at the single-cell transcriptome level. Cell research 2020 (PMID 32690901)
